Organism: Homo sapiens
Source: ChEA3 tissue library, pancreas
Content: genes co-expressed with the factor in samples of this tissue

Co-expressed genes (300):
CDK5RAP3, ATG4B, CCNL2, YJU2B, AHSA2P, LPIN3, CLK2, WASH6P, ZNF692, AP1G2, CCDC57, CLASRP, SNRNP70, HOOK2, RECQL5, MZF1, ANKRD13D, WASH2P, CHKB, PHYKPL, TBC1D17, ECHDC2, GGA1, ABCD4, CDK10,
IRF3, ACIN1, AGAP6, MRI1, TAFAZZIN, AP000347.2, MAN2C1, TUBG2, WASH7P, INTS11, SPDYE10, FCHSD1, NEIL1, PNKP, NBPF15, DNASE1, NKTR, ATG16L2, AGAP4, KIFC2, HSF4, SIN3B, ARFGAP1, CPT1B, AC093838.4,
PICK1, IDUA, PLA2G4B, RP4-800G7.2, NSUN5P1, CENPT, KMT5C, DIP2A, ZMIZ2, AGAP5, SELENOO, SLC26A6, NPIPB5, DENND6B, MROH1, PLXNA3, RP11-274B21.3, PI4KAP2, APBB3, D2HGDH, DOCK6, SLC25A29, CDK18, FHIP2B, FAM156B,
ACADVL, ANKS3, RDH13, STAT6, NPIPB3, TMEM198B, TTLL3, KHDC4, KAT2A, TMEM259, UCKL1, GTF2IP20, THBS3, FCSK, SH3GL1P3, CSAD, HDAC10, AGAP9, EGFL8, FAM193B, LCAT, TNFRSF25, SPPL2B, GOLGA8B, ZNF276,
ABCA7, LENG8, NPEPL1, RNPC3, TMC4, PTOV1, LUC7L, TRPV1, PILRB, PRPF40B, RRN3P3, ZBTB48, RHOT2, TRMU, STAG3L3, KMT2B, CC2D1A, PCED1A, FAM157A, SGSM3, ARRDC1, PLA2G6, CYP2D7, APBA3, DENND4B,
CICP14, MAPK8IP3, LMBR1L, WASH3P, RTEL1-TNFRSF6B, CYP2D6, NEK8, MIB2, ALKBH6, SH2B1, CUL9, WDR59, PIDD1, PROSER3, GIGYF1, RP3-449O17.1, STK36, NAT9, LY6G5B, TCF25, GRIPAP1, SLC17A9, STK11IP, ANAPC2, CHKB-CPT1B,
SPDYE3, FO538757.1, ENGASE, TYK2, CROCC, STAG3L2, CIAO3, AFG3L1P, RABL2A, ELMO3, SYTL1, STK25, TUBGCP6, DUS1L, EXD3, TMEM175, RP11-206L10.2, CROCCP3, SGSM2, LIME1, PABPC1L, LLGL2, NOXA1, L3MBTL1, CABIN1,
STAG3L5P, POLR2J3, PHKG2, JMJD7-PLA2G4B, TBC1D3L, GOLGA8A, ENOSF1, RRP7BP, SLC27A1, DHX34, ABCC10, CNKSR1, SZT2, ANKMY1, RBM5, LZTS2, PRKRIP1, POLM, GAK, SPDYE5, LRSAM1, AGER, KRI1, MC1R, MTATP6P1,
TRPM4, PACS2, UPK3BL1, RP11-616K22.1, INTS3, HDAC6, CEP295NL, SDHAP1, TMEM44, ZNF783, CAPN10, GLI4, SPDYE16, STAG3L1, MAP2K7, PNPLA7, UVSSA, TEPSIN, UBALD1, SPDYE1, ZNF444, ZNF785, PLEKHM1P1, RGL2, RABEP2,
ACAP3, ZFTRAF1, PRKD2, RP11-231C14.4, HEXD, DGKA, GSDMB, RHBDF2, TMEM86B, IKBKB, CLK3, DTX2P1, NBEAL2, PCGF3, RPS20P33, RP11-252A24.2, NPIPA1, PFKL, ZBTB12BP, FP325331.1, NFKBID, RABL2B, MTA1, ELMOD3, TOP3B,
SPSB3, TSEN54, AP000347.4, TAF1C, FASTK, RP11-274B21.2, CDK3, SHFL, LUC7L3, ACAD10, CFAP44, CCDC142, MYL5, CYTH2, ING5, WBP1, MST1P2, DNAH1, LTB4R, GTF2IRD1, TRMT1, POLL, CRIPAK, ARHGEF1, VMP1,
PRSS53, SLC8B1, PPIL2, MIGA2, ZNF513, FBXL8, EPS8L2, MYO18A, DRD4, AC007000.10, MROH7-TTC4, KLHDC4, VPS28, CCDC24, ASS1P2, SAP25, RNF207, COG7, SH2D3A, CLUHP3, MEF2B, RP13-104F24.3, AKAP9, COQ8B, MAU2

Transcription factor: ANKZF1 (ankyrin repeat and zinc finger peptidyl tRNA hydrolase 1)
